Disease: specific developmental disorder
Species: Caenorhabditis elegans
Database: Alliance of Genome Resources disease annotations
Description: A developmental disorder of mental health that categorizes specific learning disabilities and developmental disorders affecting coordination.
Identifier: DOID:0060038
Parent terms: is a developmental disorder of mental health
Child terms with annotated genes: fetal alcohol spectrum disorder (30); intellectual disability (717); communication disorder (57); stereotypic movement disorder (1); tic disorder (4); learning disability (10); Attention Deficit and Disruptive Behavior Disorders (41)
Further genes annotated only to more specific terms: 793
Evidence codes: IEA electronic annotation

Associated genes (2):
- bcl-11 (C2H2-type domain-containing protein): implicated via orthology, IEA based on Cph (Dme)
- fkh-7 (Fork-head domain-containing protein): implicated via orthology, IEA based on FoxP (Dme)
